Organism: Homo sapiens
Source: miEAA, miRBase Seed family mature

microRNAs (1):
hsa-miR-5197-5p

microRNA set: AAUGGCA
